ureteral obstruction
Homo sapiens, Harmonizome dataset HPO Gene-Disease Associations

Link: http://compbio.charite.de/hpoweb/showterm?id=HP:0006000
Set type: phenotype
Association: gene-phenotype associations by mapping disease genes to disease phenotypes
Measurement: association by data aggregation

Genes (15):
- ATP7A (ATPase copper transporting alpha)
- HOXD13 (homeobox D13)
- CTLA4 (cytotoxic T-lymphocyte associated protein 4)
- PIGL (phosphatidylinositol glycan anchor biosynthesis class L)
- DHCR7 (7-dehydrocholesterol reductase)
- ITGB4 (integrin subunit beta 4)
- KMT2D (lysine methyltransferase 2D)
- ITGA6 (integrin subunit alpha 6)
- FLNA (filamin A)
- SETBP1 (SET binding protein 1)
- HLA-DPB1 (major histocompatibility complex, class II, DP beta 1)
- HOXA13 (homeobox A13)
- PTPN22 (protein tyrosine phosphatase non-receptor type 22)
- HNF1B (HNF1 homeobox B)
- PRTN3 (proteinase 3)
